# glycolate metabolic process (GO:0009441)

Organism: Homo sapiens
Source: miEAA, GO Annotations indirect mature

microRNAs (94):
- hsa-let-7e-5p
- hsa-let-7i-5p
- hsa-miR-1-3p
- hsa-miR-10a-3p
- hsa-miR-1273h-5p
- hsa-miR-1277-5p
- hsa-miR-128-3p
- hsa-miR-129-5p
- hsa-miR-1305
- hsa-miR-130b-3p
- hsa-miR-130b-5p
- hsa-miR-133a-3p
- hsa-miR-149-3p
- hsa-miR-18b-5p
- hsa-miR-190a-3p
- hsa-miR-190a-5p
- hsa-miR-190b-5p
- hsa-miR-199a-3p
- hsa-miR-211-3p
- hsa-miR-214-5p
- hsa-miR-223-5p
- hsa-miR-24-3p
- hsa-miR-26a-5p
- hsa-miR-26b-5p
- hsa-miR-27a-3p
- hsa-miR-28-5p
- hsa-miR-297
- hsa-miR-299-3p
- hsa-miR-29a-3p
- hsa-miR-302a-5p
- hsa-miR-3065-5p
- hsa-miR-30b-3p
- hsa-miR-30c-1-3p
- hsa-miR-30c-2-3p
- hsa-miR-3122
- hsa-miR-3197
- hsa-miR-3689a-3p
- hsa-miR-3689b-3p
- hsa-miR-3689c
- hsa-miR-3689d
- hsa-miR-377-5p
- hsa-miR-3913-5p
- hsa-miR-3929
- hsa-miR-421
- hsa-miR-4273
- hsa-miR-4284
- hsa-miR-4478
- hsa-miR-450a-1-3p
- hsa-miR-455-3p
- hsa-miR-4649-3p
- hsa-miR-4662a-3p
- hsa-miR-4711-3p
- hsa-miR-4728-5p
- hsa-miR-4753-3p
- hsa-miR-483-3p
- hsa-miR-485-5p
- hsa-miR-5011-5p
- hsa-miR-505-3p
- hsa-miR-539-5p
- hsa-miR-567
- hsa-miR-574-5p
- hsa-miR-576-5p
- hsa-miR-603
- hsa-miR-6086
- hsa-miR-6134
- hsa-miR-6499-3p
- hsa-miR-6513-5p
- hsa-miR-6514-3p
- hsa-miR-6516-5p
- hsa-miR-665
- hsa-miR-6739-3p
- hsa-miR-6765-5p
- hsa-miR-6771-3p
- hsa-miR-6779-5p
- hsa-miR-6780a-5p
- hsa-miR-6785-5p
- hsa-miR-6788-5p
- hsa-miR-6799-5p
- hsa-miR-6811-3p
- hsa-miR-6840-3p
- hsa-miR-6847-3p
- hsa-miR-6851-5p
- hsa-miR-6867-5p
- hsa-miR-6880-5p
- hsa-miR-6883-5p
- hsa-miR-6884-5p
- hsa-miR-7106-5p
- hsa-miR-7156-5p
- hsa-miR-7159-5p
- hsa-miR-7160-5p
- hsa-miR-7847-3p
- hsa-miR-7977
- hsa-miR-887-5p
- hsa-miR-98-5p
